# cytoskeleton

Organism: Schizosaccharomyces pombe
Source: Gene Ontology annotations
Aspect: cellular component
Further genes annotated only to more specific terms: 310
Evidence codes: IBA biological aspect of ancestor; IEA electronic annotation

A cellular structure that forms the internal framework of eukaryotic and prokaryotic cells. The cytoskeleton includes intermediate filaments, microfilaments, microtubules, the microtrabecular lattice, and other structures characterized by a polymeric filamentous nature and long-range order within the cell. The various elements of the cytoskeleton not only serve in the maintenance of cellular shape but also have roles in other cellular functions, including cellular movement, cell division, endocytosis, and movement of organelles.

Genes annotated directly: located in, IEA (71):
act1, dam1, dad5, dlc2, duo1, twf1, wsp1, ede1, tea1, dli1, peg1, klp6, dad2, dad4, rsp1, tip1, klp5, nda3, acp2, end4, klp9, dad1, lsb5, arc3, uso1,
dhc1, arp1, mid2, gef3, imp2, rng2, bud6, pkl1, acp1, spc19, tbc1, mug184, ask1, mmb1, klp3, sec8, atb2, dad3, ase1, nda2, adf1, alp21, arp10, mid1, alp31,
ain1, gef1, nud3, alp41, alp11, cdc8, blt1, klp2, klp8, tea2, syp1, tea4, alp1, cdc15, spc34, hob3, dlc1, vrp1, asp1, mal3, cdc3

Genes annotated directly: is active in, IBA (4):
- mug14 (adducin, involved in actin cytoskeleton organization)
- pom2 (DYRK family protein kinase Pom2)
- SPOM_SPBC1289.14 (adducin)
- pom1 (DYRK family cell polarity protein kinase Pom1)

Identifier: GO:0005856
Parent terms: is a intracellular membraneless organelle
Child terms with annotated genes: septin ring (13); actin cytoskeleton (121); microtubule cytoskeleton (278); cortical cytoskeleton (114); septin cytoskeleton (13); split septin rings (2); microtubule bundle (8); polymeric cytoskeletal fiber (48)
